embryonic/larval head sensillum
Drosophila melanogaster, Alliance of Genome Resources curated wild-type expression

Any sensillum (FBbt:00007152) that is part of some larval head (FBbt:00001730).

Identifier: FBbt:00007242
Synonyms: larval head sensillum
Parent terms: is a head sensillum; is a larval sensillum; is a embryonic/larval head sense organ
Child terms with annotated genes: dorsopharyngeal organ (2); Bolwig organ (102)

Genes expressed here (1):
- spas (spastin): (embryonic stage 17, RNA in situ) PMID:12908108; (embryonic stage 16, RNA in situ) PMID:12908108

Further genes annotated to more specific terms (103):
- alpha-Spec (alpha Spectrin)
- Arr1 (Arrestin 1)
- bero (belly roll)
- betaTub60D (beta-Tubulin at 60D)
- brwl (brickwall)
- CG14186 (uncharacterized protein)
- CG14591 (uncharacterized protein)
- CG15097 (uncharacterized protein)
- CG15118 (uncharacterized protein)
- CG15544 (uncharacterized protein)
- CG1572 (uncharacterized protein)
- CG18135 (uncharacterized protein)
- CG3625 (uncharacterized protein)
- CG9338 (uncharacterized protein)
- CG9391 (uncharacterized protein)
- CG9717 (uncharacterized protein)
- chp (chaoptin)
- Culd (CUB and LDLa domain)
- Dgk (Diacyl glycerol kinase)
- ds (dachsous)
- Eaat2 (Excitatory amino acid transporter 2)
- ey (eyeless)
- Fas2 (Fasciclin 2)
- Galphaq (G protein alpha subunit q)
- Gbeta76C (G protein beta subunit 76C)
- Gdi (GDP dissociation inhibitor)
- gl (glass)
- Hs3st-A (Heparan sulfate 3-O sulfotransferase-A)
- ImpL2 (Ecdysone-inducible gene L2)
- inaC (inactivation no afterpotential C)
- inaD (inactivation no afterpotential D)
- Ipp (Inositol polyphosphate 1-phosphatase)
- Ir25a (Ionotropic receptor 25a)
- Kap3 (Kinesin associated protein 3)
- Klp64D (Kinesin-like protein at 64D)
- knrl (knirps-like)
- Kr (Kruppel)
- ninaA (neither inactivation nor afterpotential A)
- ninaB (neither inactivation nor afterpotential B)
- ninaE (neither inactivation nor afterpotential E)
- nudC (nudC)
- nw (narrow)
- Obp56h (Odorant-binding protein 56h)
- oc (ocelliless)
- Octbeta1R (Octopamine beta1 receptor)
- peb (pebbled)
- Phk-3 (Pherokine 3)
- Pph13 (PvuII-PstI homology 13)
- pros (prospero)
- Rab1 (Rab1)
- Rab10 (Rab10)
- Rab11 (Rab11)
- Rab14 (Rab14)
- Rab18 (Rab18)
- Rab19 (Rab19)
- Rab2 (Rab2)
- Rab21 (Rab21)
- Rab23 (Rab23)
- Rab26 (Rab26)
- Rab27 (Rab27)
- Rab3 (Rab3)
- Rab30 (Rab30)
- Rab32 (Rab32)
- Rab35 (Rab35)
- Rab39 (Rab39)
- Rab4 (Rab4)
- Rab5 (Rab5)
- Rab6 (Rab6)
- Rab7 (Rab7)
- Rab8 (Rab8)
- Rab9 (Rab9)
- RabX1 (RabX1)
- RabX4 (RabX4)
- RabX6 (RabX6)
- rdgA (retinal degeneration A)
- rdgC (retinal degeneration C)
- Ret (Ret oncogene)
- Rh3 (Rhodopsin 3)
- Rh4 (Rhodopsin 4)
- Rh5 (Rhodopsin 5)
- Rh6 (Rhodopsin 6)
- Rsph3 (Radial spoke head protein 3)
- rtp (retinophilin)
- santa-maria (scavenger receptor acting in neural tissue and majority of rhodopsin is absent)
- Sap47 (Synapse-associated protein 47kD)
- scrib (scribble)
- Sdc (Syndecan)
- sens (senseless)
- sgl (sugarless)
- shg (shotgun)
- slow (slowdown)
- sna (snail)
- Snoo (Sno oncogene)
- so (sine oculis)
- st (scarlet)
- tgo (tango)
- Tmx3 (Thioredoxin-related transmembrane protein 3)
- toe (twin of eyg)
- trpl (transient receptor potential-like)
- twit (target of wit)
- Xport-A (exit protein of rhodopsin and TRP A)
- Xport-B (exit protein of rhodopsin and TRP B)
- yellow-b (yellow-b)
